Organism: Xenopus laevis
Source: Alliance of Genome Resources disease annotations
Evidence codes: IEA electronic annotation

Associated genes (2):
- chst3.S (carbohydrate (chondroitin 6) sulfotransferase 3 S homeolog): implicated via orthology, IEA based on CHST3 (Hsa)
- chst3.L (carbohydrate (chondroitin 6) sulfotransferase 3 L homeolog): implicated via orthology, IEA based on CHST3 (Hsa)

Disease: spondyloepiphyseal dysplasia with congenital joint dislocations
A spondyloepiphyseal dysplasia that is characterized by short stature of prenatal onset, joint dislocations (knees, hips, radial heads), club feet, and limitation of range of motion that can involve all large joints.
Identifier: DOID:0050813
Synonyms: CDMD; chondrodysplasia with multiple dislocations; CHST3-RELATED DISORDER; CHST3-related skeletal dysplasia; HSD; humero-spinal dysostosis
Parent terms: is a physical disorder; is a spondyloepiphyseal dysplasia
